# kinked neural tube

Organism: Mus musculus
Source: Mouse Genome Informatics, Mammalian Phenotype annotations of single-gene genotypes

twists or kinks in the embryonic neural tube

Genes whose perturbation gives this phenotype (55):
- Cyfip1 (cytoplasmic FMR1 interacting protein 1): Cyfip1<l7Rl1-3R>/Cyfip1<l7Rl1-3R>; Cyfip1<l7Rl1-2R>/Cyfip1<l7Rl1-2R>; Cyfip1<Gt(XG769)Byg>/Cyfip1<Gt(XG769)Byg>
- Akap17b (A kinase anchor protein 17B): Akap17b<Gt(RRI131)Byg>/Y
- Furin (furin, paired basic amino acid cleaving enzyme): Furin<tm1Ajmr>/Furin<tm1Ajmr> PMID:9811571
- Msgn1 (mesogenin 1): Msgn1<tm1Wb>/Msgn1<tm1Wb> PMID:11124811
- Foxa2 (forkhead box A2): Foxa2<tm1Jrt>/Foxa2<tm1Jrt> PMID:8069909
- Ift46 (intraflagellar transport 46): Ift46<tm1Cnu>/Ift46<tm1Cnu> PMID:25722189
- Ncstn (nicastrin): Ncstn<tm1Pcw>/Ncstn<tm1Pcw> PMID:12716934; Ncstn<tm1Rroz>/Ncstn<tm1Rroz> PMID:16626651
- Aph1a (aph1 homolog A, gamma secretase subunit): Aph1a<tm1Pcw>/Aph1a<tm1Pcw> PMID:15634781; Aph1a<tm1.1Bdes>/Aph1a<tm1.1Bdes> PMID:15665098
- Erbb2 (erb-b2 receptor tyrosine kinase 2): Erbb2<l11Jus8>/Erbb2<l11Jus8> PMID:12955145
- Ss18 (SS18, subunit of BAF chromatin remodeling complex): Ss18<tm1Adg>/Ss18<tm1Adg> PMID:16926188
- Wnt3a (WNT family member 3A): Wnt3a<tm1Amc>/Wnt3a<tm1Amc> PMID:8299937
- Med12 (mediator complex subunit 12): Med12<tm1Hsch>/Y PMID:20630950
- Foxc2 (forkhead box C2): Foxc2<tm1Blh>/Foxc2<tm1Blh> PMID:9106663
- Ldb1 (LIM domain binding 1): Ldb1<tm1Lmgd>/Ldb1<tm1Lmgd> PMID:12490556
- Fn1 (fibronectin 1): Fn1<tm1Hyn>/Fn1<tm1Hyn> PMID:8306876; Fn1<tm2Hyn>/Fn1<tm2Hyn> PMID:8906418; Fn1<tm3Hyn>/Fn1<tm3Hyn> PMID:8906418; 2 more
- Kmt2b (lysine (K)-specific methyltransferase 2B): Kmt2b<tm1Afst>/Kmt2b<tm1Afst> PMID:16540515; Kmt2b<tm1.2Afst>/Kmt2b<tm1.2Afst> PMID:16540515
- Ift88 (intraflagellar transport 88): Ift88<tm1Rpw>/Ift88<tm1Rpw> PMID:10804177
- Ddx11 (DEAD/H box helicase 11): Ddx11<tm1Jiml>/Ddx11<tm1Jiml> PMID:22678773; Ddx11<cetus>/Ddx11<cetus> PMID:22678773; Ddx11<cetus>/Ddx11<tm1Jiml> PMID:22678773
- T (brachyury, T-box transcription factor T): T/T PMID:10617567; T<c>/T<c> PMID:5906493
- Mthfd1 (methylenetetrahydrofolate dehydrogenase (NADP+ dependent), methenyltetrahydrofolate cyclohydrolase, formyltetrahydrofolate synthase): Mthfd1<tm1.1Rzn>/Mthfd1<tm1.1Rzn> PMID:23704330
- Hus1 (HUS1 checkpoint clamp component): Hus1<tm1Led>/Hus1<tm1Led> PMID:10921903; Hus1<tm1.1Rsw>/Hus1<tm1.1Rsw> PMID:15919177
- Pten (phosphatase and tensin homolog): Pten<tm1Mak>/Pten<+> PMID:15492213
- l11Jus39: l11Jus39/l11Jus39 PMID:12955145
- Notch1 (notch 1): Notch1<tm1Con>/Notch1<tm1Con> PMID:10879540; Notch1<tm1Rko>/Notch1<tm1Rko> PMID:10879540
- Nup50 (nucleoporin 50): Nup50<tm1Clur>/Nup50<tm1Clur> PMID:10891500
- Axin1 (axin 1): Axin1<Fu-Tg1>/Axin1<Fu-Tg1> PMID:8536979; Axin1<Fu-ki>/Axin1<Fu-ki> PMID:8536979; Axin1<tm3Cos>/Axin1<tm3Cos> PMID:19204372
- Tgfbr1 (transforming growth factor, beta receptor I): Tgfbr1<tm1Karl>/Tgfbr1<tm1Karl> PMID:11285230
- Tbx6 (T-box 6): Tbx6<tm1Pa>/Tbx6<tm1Pa> PMID:9490412
- Dll3 (delta like canonical Notch ligand 3): Dll3<tm1Rbe>/Dll3<tm1Rbe> PMID:11923214
- Ccdc160 (coiled-coil domain containing 160): Ccdc160<Gt(179B2)Cmhd>/Y
- Ptk7 (PTK7 protein tyrosine kinase 7): Ptk7<chz>/Ptk7<chz> PMID:20704721
- Hes1 (hes family bHLH transcription factor 1): Hes1<tm1Fgu>/Hes1<tm1Fgu> PMID:8543157
- Ptpn12 (protein tyrosine phosphatase, non-receptor type 12): Ptpn12<tm1Mtr>/Ptpn12<tm1Mtr> PMID:17070019
- Fgfr1 (fibroblast growth factor receptor 1): Fgfr1<tm1Jrt>/Fgfr1<tm1Jrt> PMID:8001822
- Ift38 (intraflagellar transport 38): Cluap1<tm1a(KOMP)Wtsi>/Cluap1<tm1a(KOMP)Wtsi> PMID:23351563
- Enpp2 (ectonucleotide pyrophosphatase/phosphodiesterase 2): Enpp2<tm1.1Whm>/Enpp2<tm1.1Whm> PMID:16782887
- Jag1 (jagged 1): Jag1<Mhdahtu>/Jag1<Mhdahtu> PMID:11259677
- Casp8 (caspase 8): Casp8<tm1Syon>/Casp8<tm1Syon> PMID:12404118
- Hira (histone cell cycle regulator): Hira<tm1Pjs>/Hira<tm1Pjs> PMID:11884616
- Pofut1 (protein O-fucosyltransferase 1): Pofut1<tm1Pst>/Pofut1<tm1Pst> PMID:12697902; Pofut1<tm2Pst>/Pofut1<tm1Pst> PMID:16227600
- Itgb1 (integrin beta 1 (fibronectin receptor beta)): Itgb1<tm1Ehi>/Itgb1<tm1Ehi> PMID:11980921; Itgb1<tm2Son>/Itgb1<tm2Son> PMID:9553049; Itgb1<tm2Son>/Itgb1<tm2Son> PMID:12620989
- Nup133 (nucleoporin 133): Nup133<mermaid>/Nup133<mermaid> PMID:18539113
- Plpp3 (phospholipid phosphatase 3): Plpp3<tm3.1Stw>/Plpp3<tm3.1Stw> PMID:17610274
- Ccnf (cyclin F): Ccnf<tm1.1Sje>/Ccnf<tm1.1Sje> PMID:14993286
- Tfrc (transferrin receptor): Tfrc<tm1Nca>/Tfrc<tm1Nca> PMID:10192390
- Kdm2b (lysine (K)-specific demethylase 2B): Kdm2b<Gt(RRT043)Byg>/Kdm2b<Gt(RRT043)Byg> PMID:25848754
- Ptpn11 (protein tyrosine phosphatase, non-receptor type 11): Ptpn11<tm1Paw>/Ptpn11<tm1Paw> PMID:9171349
- Itga5 (integrin alpha 5 (fibronectin receptor alpha)): Itga5<tm1Hyn>/Itga5<tm1Hyn> PMID:7508365
- Ssbp3 (single-stranded DNA binding protein 3): Ssbp3<Tg(SOD1)1Hssk>/Ssbp3<Tg(SOD1)1Hssk> PMID:15857913
- Gt(ROSA)26Sor (gene trap ROSA 26, Philippe Soriano): Gt(ROSA)26Sor<tm3(tetO-EGFP,-RNAi:T)Bgh>/Gt(ROSA)26Sor PMID:22995555
- Ep300 (E1A binding protein p300): Ep300<tm1Dli>/Ep300<tm1Dli> PMID:9590171
- Kdm6a (lysine (K)-specific demethylase 6A): Kdm6a<Gt(RRA094)Byg>/Y
- Mib1 (MIB E3 ubiquitin protein ligase 1): Mib1<tm1Kong>/Mib1<tm1Kong> PMID:16000382; Mib1<tm1Art>/Mib1<tm1Art> PMID:16061358
- Ipmk (inositol polyphosphate multikinase): Ipmk<tm1Yrk>/Ipmk<tm1Yrk> PMID:15939867
- Nog (noggin): Nog<tm1Amc>/Nog<tm1Amc> PMID:16712836

Identifier: MP:0003400
Parent terms: is a abnormal neural tube morphology
